Organism: Homo sapiens
Source: Alliance of Genome Resources disease annotations
Evidence codes: IAGP association of genotype and phenotype; IDA direct assay; IEP expression pattern

Associated genes (14):
- PMS1 (PMS1 homolog 1, mismatch repair system component): implicated, IDA PMID:15856462
- ELN (elastin): implicated, IDA PMID:12643515
- IL18 (interleukin 18): marker, IEP PMID:20601655
- CCR2 (C-C motif chemokine receptor 2): marker, IEP PMID:15772970
- IFNG (interferon gamma): marker, IEP PMID:19953283
- SLIT2 (slit guidance ligand 2): marker, IEP PMID:32213157
- STAT4 (signal transducer and activator of transcription 4): implicated, IAGP PMID:24632671
- HGF (hepatocyte growth factor): marker, IEP PMID:8952317
- TNFRSF1B (TNF receptor superfamily member 1B): marker, IEP PMID:11055823
- CX3CL1 (C-X3-C motif chemokine ligand 1): marker, IEP PMID:22394569
- ROBO1 (roundabout guidance receptor 1): marker, IEP PMID:32213157
- TNFRSF1A (TNF receptor superfamily member 1A): marker, IEP PMID:11055823
- IL4 (interleukin 4): marker, IEP PMID:19953283
- MMP9 (matrix metallopeptidase 9): marker, IEP PMID:11157561

Further genes annotated to more specific terms (22):
AARS1, TLR2, CD36, CD40LG, CFB, AARS2, C3, VDR, TLR4, TLR9, MBL2, HAVCR2, ANGPTL2, TNF, GSTM1, HLA-DQA1, THBD, FAS, HLA-B, OTULIN, CD40, LTA

Disease: polymyositis
A myositis that is characterized by muscle weakness affecting both sides of your body.
Identifier: DOID:0080745
Synonyms: idiopathic polymyositis; Multiple Myositis; Myositides, Multiple; polymyositides; polymyositis ossificans
Parent terms: is a autoimmune disease of musculoskeletal system; is a primary immunodeficiency disease; is a myositis
Child terms with annotated genes: dermatomyositis (33)
